# catecholaminergic polymorphic ventricular tachycardia 2

Organism: Xenopus laevis
Source: Alliance of Genome Resources disease annotations
Evidence codes: IEA electronic annotation

A catecholaminergic polymorphic ventricular tachycardia that is characterized by autosomal recessive inheritance and has material basis in homozygous or compound heterozygous mutation in the CASQ2 gene on chromosome 1p13.

Associated genes (1):
- casq2.S (calsequestrin 2 S homeolog): implicated via orthology, IEA based on CASQ2 (Hsa)

Identifier: DOID:0060676
Synonyms: CPVT2; CVPT2; ventricular tachycardia, stress-induced polymorphic 2; VTSIP2
Parent terms: is a catecholaminergic polymorphic ventricular tachycardia
